# Cul5-RING ubiquitin ligase complex

Organism: Canis lupus familiaris
Source: Gene Ontology annotations
Aspect: cellular component
Evidence codes: IBA biological aspect of ancestor; IEA electronic annotation

A ubiquitin ligase complex in which a cullin from the Cul5 subfamily and a RING domain protein form the catalytic core; substrate specificity is conferred by an elongin-BC adaptor and a SOCS/BC box protein.

Genes annotated directly (7):
- LRRC41 (leucine rich repeat containing 41): part of, IBA
- A0A8I3S0P7: part of, IBA
- ELOB (elongin B): part of, IBA; IEA
- RNF7 (ring finger protein 7): part of, IBA; IEA
- KLHDC1 (kelch domain containing 1): is active in, IEA
- ARIH2 (ariadne RBR E3 ubiquitin protein ligase 2): colocalizes with, IEA
- ASB16 (ankyrin repeat and SOCS box containing 16): part of, IBA

Genes annotated directly: part of, IEA (7):
- SPSB3 (splA/ryanodine receptor domain and SOCS box containing 3)
- ASB9 (ankyrin repeat and SOCS box containing 9)
- ANKRD9 (ankyrin repeat domain 9)
- ASB4 (ankyrin repeat and SOCS box containing 4)
- CUL5 (cullin 5)
- ASB7 (ankyrin repeat and SOCS box containing 7)
- SOCS7 (suppressor of cytokine signaling 7)

Identifier: GO:0031466
Synonyms: CDL5 complex; CRL5 complex; cullin-RING ligase 5
Parent terms: is a cullin-RING ubiquitin ligase complex
